Gene list: regulation of mesonephros development
Species: Homo sapiens
Database: Harmonizome dataset GO Biological Process Annotations 2015
Description: Any process that modulates the rate, frequency or extent of mesonephros development. Mesonephros development is the process whose specific outcome is the progression of the mesonephros over time, from its formation to the mature structure. The mesonephros is an endocrine and metabolic organ that filters the blood and excretes the end products of body metabolism in the form of urine. (Gene Ontology, GO_0061217)
Link: http://amigo.geneontology.org/amigo/term/GO:0061217
Set type: biological process

Genes (26):
AGT, AGTR2, BASP1, BMP4, GATA3, GDNF, GREM1, HNF1B, HOXB7, LGR4, LHX1, MAGED1, NOG, PAX2, PAX8, SIX1, SIX2, SIX4, SMO, SOX8, SOX9, TACSTD2, TGFB1, VEGFA, WNT2B,
WT1
